Organism: Homo sapiens
Source: LncTarD

Negatively regulated targets (1):
- MYC (MYC proto-oncogene, bHLH transcription factor): Lung adenocarcinoma, interact with protein, cancer progression(+); PMID 25896422

Regulator (lncRNA or gene): ZXF2
